Organism: Gallus gallus
Source: Gene Ontology annotations
Aspect: cellular component
Evidence codes: IEA electronic annotation

Genes annotated directly (2):
- IL1R2: part of, IEA
- IL1RAP: part of, IEA

GO term: interleukin-1 receptor complex
A protein complex that binds interleukin-1; comprises an alpha and a beta subunit.
Identifier: GO:0045323
Synonyms: IL-1 receptor complex
Parent terms: is a plasma membrane signaling receptor complex
